protein tyrosine phosphatase activity
Homo sapiens, Harmonizome dataset GO Molecular Function Annotations 2015

Catalysis of the reaction: protein tyrosine phosphate + H2O = protein tyrosine + phosphate. (Gene Ontology, GO_0004725)

Link: http://amigo.geneontology.org/amigo/term/GO:0004725
Set type: molecular function

Genes (98):
ACP1, CDC14A, CDC14B, CDC25A, CDC25B, CDC25C, CDKN3, DNAJC6, DUSP1, DUSP10, DUSP11, DUSP12, DUSP13B, DUSP14, DUSP15, DUSP16, DUSP18, DUSP19, DUSP2, DUSP21, DUSP22, DUSP23, DUSP26, DUSP28, DUSP29,
DUSP3, DUSP4, DUSP5, DUSP6, DUSP7, DUSP8, DUSP9, EYA1, EYA2, EYA3, EYA4, HACD2, MAP2K1, MDP1, MTM1, MTMR1, MTMR14, MTMR2, MTMR3, MTMR4, MTMR6, MTMR7, MTMR8, PGP, PTEN,
PTP4A1, PTP4A2, PTP4A3, PTPDC1, PTPMT1, PTPN1, PTPN11, PTPN12, PTPN13, PTPN14, PTPN18, PTPN2, PTPN20, PTPN21, PTPN22, PTPN23, PTPN3, PTPN4, PTPN5, PTPN6, PTPN7, PTPN9, PTPRA, PTPRB, PTPRC,
PTPRD, PTPRE, PTPRF, PTPRG, PTPRJ, PTPRK, PTPRM, PTPRN, PTPRN2, PTPRO, PTPRR, PTPRS, PTPRT, PTPRU, PTPRZ1, RNGTT, SSH1, SSH2, SSH3, TIMM50, TPTE, TPTE2, UBASH3B
